Phenotype: High palate (part 2 of 3)
Species: Homo sapiens
Database: Human Phenotype Ontology gene annotations
Description: Height of the palate more than 2 SD above the mean (objective) or palatal height at the level of the first permanent molar more than twice the height of the teeth (subjective).
Identifier: HP:0000218
Synonyms: Elevated palate; High arched palate; High, arched palate; High-arched palate; Increased palatal height; Palate high-arched
Parent terms: is a Abnormal palate morphology
Child terms with annotated genes: High, narrow palate (171)

Genes with this phenotype in their diseases, continued:
- CEP295: Seckel syndrome 11 (OMIM:620767, 1/4)
- BIN1 (bridging integrator 1): myopathy, centronuclear, 2 (OMIM:255200, occasional); Autosomal recessive centronuclear myopathy (ORPHA:169186, frequent)
- COL9A2: Autosomal recessive Stickler syndrome (ORPHA:250984, occasional)
- ZMYM2: neurodevelopmental-craniofacial syndrome with variable renal and cardiac abnormalities (OMIM:619522, 1/19)
- CEP152: Seckel syndrome 5 (OMIM:613823, 7/8)
- HYOU1: granulocytopenia with immunoglobulin abnormality (OMIM:233600, 1/1)
- AGRN: congenital myasthenic syndrome 8 (OMIM:615120, occasional)
- TRIM32: Bardet-Biedl syndrome (ORPHA:110, frequent)
- ABCC6: pseudoxanthoma elasticum (OMIM:177850)
- AASS: Hyperlysinemia (ORPHA:2203, occasional)
- CNTN1: Compton-North congenital myopathy (OMIM:612540)
- CTSK: Pycnodysostosis (ORPHA:763, occasional)
- CRLF1: Cold-induced sweating syndrome 1 (OMIM:272430); Crisponi syndrome (ORPHA:1545, frequent)
- EFEMP1: cutis laxa, autosomal recessive, type 1d (OMIM:620780, 2/2)
- CNTNAP2: cortical dysplasia-focal epilepsy syndrome (OMIM:610042, 1/42)
- LMOD3: Typical nemaline myopathy (ORPHA:171436, frequent)
- COL1A2: Cardiac-valvular Ehlers-Danlos syndrome (ORPHA:230851, occasional)
- RPL8: Diamond-Blackfan anemia (ORPHA:124, occasional)
- PEX5: peroxisome biogenesis disorder 2B (OMIM:202370); Zellweger syndrome (ORPHA:912, frequent)
- HSD17B4: d-bifunctional protein deficiency (OMIM:261515, 1/2); Perrault syndrome 1 (OMIM:233400)
- TOPORS: Orofaciodigital syndrome type 6 (ORPHA:2754, frequent)
- PAFAH1B1: 17p13.3 microduplication syndrome (ORPHA:217385, occasional)
- H19: Silver-Russell syndrome due to an imprinting defect of 11p15 (ORPHA:231140, frequent)
- UBE2T: Fanconi anemia (ORPHA:84, occasional)
- CREBBP: Menke-Hennekam syndrome 1 (OMIM:618332, 9/24); Rubinstein-Taybi syndrome due to CREBBP mutations (OMIM:180849, 2/6); Rubinstein-Taybi syndrome due to CREBBP mutations (ORPHA:353277, very frequent)
- COG5: COG5-CDG (ORPHA:263487, occasional)
- ADAM22: developmental and epileptic encephalopathy, 61 (OMIM:617933, 1/1)
- DSE: Musculocontractural Ehlers-Danlos syndrome (ORPHA:2953, very frequent); Ehlers-Danlos syndrome, musculocontractural type 2 (OMIM:615539, 1/1)
- SEC31A: neurodevelopmental disorder with spastic quadriplegia, optic atrophy, seizures, and structural brain anomalies (OMIM:618651, 2/2)
- CHKA: neurodevelopmental disorder with microcephaly, movement abnormalities, and seizures (OMIM:620023, 1/6)
- PTPMT1: neurodevelopmental disorder with ataxia and brain abnormalities (OMIM:621199, 1/6)
- RPS7: Diamond-Blackfan anemia (ORPHA:124, occasional)
- CHST14: Musculocontractural Ehlers-Danlos syndrome (ORPHA:2953, very frequent); Ehlers-Danlos syndrome, musculocontractural type 1 (OMIM:601776, 6/6)
- BRAF: cardiofaciocutaneous syndrome 1 (OMIM:115150, 2/3); Noonan syndrome (ORPHA:648, very frequent); Cardiofaciocutaneous syndrome (ORPHA:1340, frequent); 1 more
- TBCK: hypotonia, infantile, with psychomotor retardation and characteristic facies 3 (OMIM:616900, 2/6)
- MAP2K2: cardiofaciocutaneous syndrome 1 (OMIM:115150, 2/3); Cardiofaciocutaneous syndrome (ORPHA:1340, frequent)
- ANK1: 8p11.2 deletion syndrome (ORPHA:251066, frequent)
- DLL1: Midline interhemispheric variant of holoprosencephaly (ORPHA:93926, frequent); Lobar holoprosencephaly (ORPHA:93924, frequent); Alobar holoprosencephaly (ORPHA:93925, frequent); 1 more
- DDX11: Warsaw breakage syndrome (OMIM:613398, 1/1)
- HPGD (15-hydroxyprostaglandin dehydrogenase): hypertrophic osteoarthropathy, primary, autosomal recessive, 1 (OMIM:259100)
- HNRNPH1: neurodevelopmental disorder with craniofacial dysmorphism and skeletal defects (OMIM:620083, 1/1)
- RUNX2: cleidocranial dysplasia 1 (OMIM:119600)
- NAV3: neurodevelopmental disorder with poor or absent speech, dysmorphic facies, and behavioral abnormalities (OMIM:621182, 1/1)
- ATP6V1B2: Zimmermann-Laband syndrome (ORPHA:3473, occasional); DOORS syndrome (ORPHA:79500, very rare)
- SCAF4: Fliedner-Zweier syndrome (OMIM:620511, 1/1)
- EDEM3 (ER degradation enhancing alpha-mannosidase like protein 3): congenital disorder of glycosylation, type 2v (OMIM:619493, 1/12)
- SP7: osteogenesis imperfecta type 12 (OMIM:613849, 1/1)
- WSB2: Luo-Agrawal neurodevelopmental syndrome (OMIM:621552, 2/4)
- PTPN11: Noonan syndrome (ORPHA:648, very frequent); Noonan syndrome 1 (OMIM:163950)
- CPLANE1: orofaciodigital syndrome type 6 (OMIM:277170); Orofaciodigital syndrome type 6 (ORPHA:2754, frequent)
- MKKS: Bardet-Biedl syndrome (ORPHA:110, frequent); McKusick-Kaufman syndrome (ORPHA:2473, occasional)
- PIK3CA: Cowden syndrome 5 (OMIM:615108)
- CNTNAP1: congenital hypomyelinating neuropathy 3 (OMIM:618186)
- DST: lethal congenital contracture syndrome 12 (OMIM:621511, 1/1); hereditary sensory and autonomic neuropathy type 6 (OMIM:614653, 1/3)
- WDR73 (WD repeat domain 73): Galloway-Mowat syndrome 1 (OMIM:251300)
- RPS15A: Diamond-Blackfan anemia (ORPHA:124, occasional)
- TMEM231: Orofaciodigital syndrome type 6 (ORPHA:2754, frequent)
- TWIST1: Sweeney-Cox syndrome (OMIM:617746, 1/2)
- SPOP: Nabais Sa-de Vries Syndrome, Type 2 (OMIM:618829, 1/5)
- EPG5: Vici syndrome (ORPHA:1493, frequent); Vici syndrome (OMIM:242840, 10/27)
- NRCAM: neurodevelopmental disorder with neuromuscular and skeletal abnormalities (OMIM:619833, 1/8)
- KLHL7: PERCHING syndrome (OMIM:617055, 4/4)
- PPP2CA: Houge-Janssens syndrome 3 (OMIM:618354, 2/16)
- RERE: neurodevelopmental disorder with or without anomalies of the brain, eye, or heart (OMIM:616975, 1/10)
- TGFB3: Rienhoff syndrome (OMIM:615582, 4/43)
- IFT122: cranioectodermal dysplasia 1 (OMIM:218330)
- MYO18B: Klippel-Feil anomaly-myopathy-facial dysmorphism syndrome (OMIM:616549, 1/2)
- CD96: C syndrome (OMIM:211750); C syndrome (ORPHA:1308, very frequent)
- BICRA: Coffin-Siris syndrome 12 (OMIM:619325, 5/12)
- LAGE3: Galloway-Mowat syndrome 2, X-linked (OMIM:301006, 1/3)
- AP4M1: hereditary spastic paraplegia 50 (OMIM:612936); Severe intellectual disability and progressive spastic paraplegia (ORPHA:280763, occasional)
- PEX13: Zellweger syndrome (ORPHA:912, frequent)
- PIGN: Multiple congenital anomalies-hypotonia-seizures syndrome (ORPHA:280633, frequent); multiple congenital anomalies-hypotonia-seizures syndrome 1 (OMIM:614080); Fryns syndrome (ORPHA:2059, very frequent)
- ZNF668: neurodevelopmental disorder with poor growth, large ears, and dysmorphic facies (OMIM:620194, 2/3)
- TGFB2: Loeys-Dietz syndrome 4 (OMIM:614816, 44/73)
- DCHS1: van Maldergem syndrome 1 (OMIM:601390)
- ODC1: neurodevelopmental disorder with alopecia and brain abnormalities (OMIM:619075, 1/1)
- HRAS: Costello syndrome (OMIM:218040)
- PIK3R1: Autosomal non-syndromic agammaglobulinemia (ORPHA:33110, occasional)
- MCCC1: 3-methylcrotonyl-CoA carboxylase 1 deficiency (OMIM:210200, 1/1)
- FBXO11: intellectual developmental disorder with dysmorphic facies and behavioral abnormalities (OMIM:618089, 1/20)
- TTC8: Bardet-Biedl syndrome (ORPHA:110, frequent)
- HSPG2: Schwartz-Jampel syndrome type 1 (OMIM:255800, 2/3); Schwartz-Jampel syndrome (ORPHA:800, frequent)
- CDH2: agenesis of corpus callosum, cardiac, ocular, and genital syndrome (OMIM:618929, 1/9)
- RAB3GAP2 (RAB3 GTPase activating non-catalytic protein subunit 2): Micro syndrome (ORPHA:2510, very frequent); Martsolf syndrome 1 (OMIM:212720); Cataract-intellectual disability-hypogonadism syndrome (ORPHA:1387, frequent)
- SMC5: Atelis syndrome 2 (OMIM:620185, 1/4)
- OSGEP: Galloway-Mowat syndrome 3 (OMIM:617729)
- FANCL (FA complementation group L): Fanconi anemia (ORPHA:84, occasional)
- ARMC9: Joubert syndrome 30 (OMIM:617622, 1/11)
- TTN: Classic multiminicore myopathy (ORPHA:324604, frequent); Autosomal recessive centronuclear myopathy (ORPHA:169186, frequent)
- PIGT: multiple congenital anomalies-hypotonia-seizures syndrome 3 (OMIM:615398)
- HMGCS1: congenital myopathy 28 (OMIM:621433, 2/5)
- RPL11: Diamond-Blackfan anemia (ORPHA:124, occasional)
- IFT140 (intraflagellar transport 140): short-rib thoracic dysplasia 9 with or without polydactyly (OMIM:266920, 1/1)
- TUBB (tubulin beta class I): skin creases, congenital symmetric circumferential, 1 (OMIM:156610, 1/3)
- CHD3 (chromodomain helicase DNA binding protein 3): Snijders Blok-Campeau syndrome (OMIM:618205, 9/35)
- TBX5: Holt-Oram syndrome (OMIM:142900, 3/3)
- BRIP1: Fanconi anemia (ORPHA:84, occasional)
- SHH: Midline interhemispheric variant of holoprosencephaly (ORPHA:93926, frequent); Lobar holoprosencephaly (ORPHA:93924, frequent); Alobar holoprosencephaly (ORPHA:93925, frequent); 1 more
- LTBP2: microspherophakia and/or megalocornea, with ectopia lentis and with or without secondary glaucoma (OMIM:251750, occasional)
- SYNGAP1: SYNGAP1-related developmental and epileptic encephalopathy (ORPHA:544254, occasional)
- RNU2-2 (RNA, U2 small nuclear 2): developmental and epileptic encephalopathy 119 (OMIM:621304, 1/1)
- CLTC: intellectual developmental disorder, autosomal dominant 56 (OMIM:617854)
- PCGF2: turnpenny-fry syndrome (OMIM:618371, 4/13)
- PALB2: Fanconi anemia (ORPHA:84, occasional)
- MRPL12: combined oxidative phosphorylation deficiency 45 (OMIM:618951, 1/1)
- RPL9: Diamond-Blackfan anemia (ORPHA:124, occasional)
- HNRNPK: Au-Kline syndrome (OMIM:616580, 1/2)
- RPS28: Diamond-Blackfan anemia (ORPHA:124, occasional)
- ATG7: spinocerebellar ataxia, autosomal recessive 31 (OMIM:619422, 3/12)
- UNC13A: neurodevelopmental disorder with hypotonia, epilepsy, and absent speech (OMIM:621455, 1/1)
- SMAD2: Loeys-Dietz syndrome 6 (OMIM:619656, 6/16); congenital heart defects, multiple types, 8, with or without heterotaxy (OMIM:619657, 2/3)
- SCAPER: Bardet-Biedl syndrome (ORPHA:110, frequent)
- MAPKAPK5: neurocardiofaciodigital syndrome (OMIM:619869, 1/3)
- TCF3: Autosomal non-syndromic agammaglobulinemia (ORPHA:33110, occasional)
- MADD: deeah syndrome (OMIM:619004, 4/12); neurodevelopmental disorder with dysmorphic facies, impaired speech, and hypotonia (OMIM:619005, 1/9)
- CHRNE: congenital myasthenic syndrome 4C (OMIM:608931)
- MAMLD1: X-linked myotubular myopathy-abnormal genitalia syndrome (ORPHA:456328, occasional)
- SLC10A7: short stature, amelogenesis imperfecta, and skeletal dysplasia with scoliosis (OMIM:618363)
- CLCF1 (cardiotrophin like cytokine factor 1): cold-induced sweating syndrome 2 (OMIM:610313, 1/1); Crisponi syndrome (ORPHA:1545, frequent)
- KIAA0753: Orofaciodigital syndrome type 6 (ORPHA:2754, frequent)
- COLQ: Synaptic congenital myasthenic syndrome (ORPHA:98915, occasional)
- PRPS1: phosphoribosylpyrophosphate synthetase superactivity (OMIM:300661, 1/1)
- TWIST2: Barber-Say syndrome (OMIM:209885, 1/12)
- FAM20C: lethal osteosclerotic bone dysplasia (OMIM:259775)
- ASXL3: Bainbridge-Ropers syndrome (OMIM:615485, 11/16)
- GATA1: Diamond-Blackfan anemia (ORPHA:124, occasional)
- MAP3K20: Congenital fiber-type disproportion myopathy (ORPHA:2020, frequent)
- WDR11: intellectual developmental disorder, autosomal recessive 78 (OMIM:620237, 2/6)
- ORC1: Meier-Gorlin syndrome 1 (OMIM:224690)
- RAB23: RAB23-related Carpenter syndrome (OMIM:201000)
- RPS19 (ribosomal protein S19): Diamond-Blackfan anemia (ORPHA:124, occasional); Diamond-Blackfan anemia 1 (OMIM:105650)
- CHST3: spondyloepiphyseal dysplasia with congenital joint dislocations (OMIM:143095)
- TNNT1: nemaline myopathy 5C, autosomal dominant (OMIM:620389, 6/11)
- SHANK3: Phelan-McDermid syndrome (OMIM:606232, 13/42)
- CPT2: carnitine palmitoyl transferase II deficiency, neonatal form (OMIM:608836, 1/1)
- YY1: Gabriele-de Vries syndrome (ORPHA:506358, occasional); Gabriele de Vries syndrome (OMIM:617557, 1/7)
- NAA60: basal ganglia calcification, idiopathic, 9, autosomal recessive (OMIM:620786, 1/10)
- COL9A1: Autosomal recessive Stickler syndrome (ORPHA:250984, occasional)
- FLVCR1: neurodevelopmental disorder with microcephaly, absent speech, and hypotonia (OMIM:621060, 1/1)
- CACNA2D1 (calcium voltage-gated channel auxiliary subunit alpha2delta 1): developmental and epileptic encephalopathy 110 (OMIM:620149, 1/2)
- CDK10: Al Kaissi syndrome (OMIM:617694, 4/9)
- ERLIN2: Recessive intellectual disability-motor dysfunction-multiple joint contractures syndrome (ORPHA:280384, occasional); spastic paraplegia 18b, autosomal recessive (OMIM:611225); Autosomal spastic paraplegia type 18 (ORPHA:209951, occasional)
- MESD: osteogenesis imperfecta, type 20 (OMIM:618644, 2/5)
- COX10: mitochondrial complex IV deficiency, nuclear type 1 (OMIM:220110)
- STAG1: STAG1-related intellectual disability-facial dysmorphism-gastroesophageal reflux syndrome (ORPHA:502434, occasional)
- PQBP1 (polyglutamine binding protein 1): Renpenning syndrome (OMIM:309500, 7/29)
- HNRNPH2: intellectual developmental disorder, X-linked, syndromic, Bain type (OMIM:300986, 2/6)
- SPRED1: Legius syndrome (OMIM:611431)
- SCN4A: congenital myasthenic syndrome 16 (OMIM:614198, 1/1); paramyotonia congenita of Von Eulenburg (OMIM:168300, 1/1); congenital myopathy 22A, classic (OMIM:620351, 6/7); 1 more
- ATRX: intellectual disability-hypotonic facies syndrome, X-linked, 1 (OMIM:309580)
- HDAC8: Cornelia de Lange syndrome (ORPHA:199, very frequent); Cornelia de Lange syndrome 5 (OMIM:300882, 3/5)
- SIAH1: Buratti-Harel syndrome (OMIM:619314, 2/5)
- ALG2: congenital myasthenic syndrome 14 (OMIM:616228, 3/5); congenital disorder of glycosylation, type Ii (OMIM:607906, 1/3); Congenital myasthenic syndrome with glycosylation defect (ORPHA:353327, frequent)
- FN1: Spondylometaphyseal dysplasia, 'corner fracture' type (ORPHA:93315, occasional)
- BRCA2: Fanconi anemia (ORPHA:84, occasional)
- SLC2A10: arterial tortuosity syndrome (OMIM:208050, 5/13)
- OFD1: orofaciodigital syndrome I (OMIM:311200, 1/7); Orofaciodigital syndrome type 1 (ORPHA:2750, very frequent); Orofaciodigital syndrome type 6 (ORPHA:2754, frequent); 1 more
- MEG3: Temple syndrome due to maternal uniparental disomy of chromosome 14 (ORPHA:96184, occasional); Temple syndrome due to paternal 14q32.2 hypomethylation (ORPHA:254531, occasional)
- TGFBR1 (transforming growth factor beta receptor 1): Loeys-Dietz syndrome 1 (OMIM:609192, 3/4)
- WDPCP (WD repeat containing planar cell polarity effector): Bardet-Biedl syndrome (ORPHA:110, frequent)
- ZNF699: DEGCAGS syndrome (OMIM:619488, 2/13)
- RPL31: Diamond-Blackfan anemia (ORPHA:124, occasional)
- FANCF (FA complementation group F): Fanconi anemia (ORPHA:84, occasional)
- ERI1: spondyloepimetaphyseal dysplasia, Guo-Campeau type (OMIM:620663, 1/1); Hoxha-Aliu syndrome (OMIM:620662, 1/1)
- LRP12 (LDL receptor related protein 12): oculopharyngodistal myopathy 1 (OMIM:164310); Oculopharyngodistal myopathy (ORPHA:98897, frequent)
- RRM2B: Adult-onset chronic progressive external ophthalmoplegia with mitochondrial myopathy (ORPHA:329336, frequent)
- IGF2: Silver-Russell syndrome due to an imprinting defect of 11p15 (ORPHA:231140, frequent)
- AP4S1: hereditary spastic paraplegia 52 (OMIM:614067); Severe intellectual disability and progressive spastic paraplegia (ORPHA:280763, occasional)
- ACTN2: myopathy, congenital, with structured cores and z-line abnormalities (OMIM:618654)
- SET (SET nuclear proto-oncogene): intellectual developmental disorder, autosomal dominant 58 (OMIM:618106, 2/10)
- MYH7: MYH7-related skeletal myopathy (OMIM:160500); Classic multiminicore myopathy (ORPHA:324604, frequent); myopathy, myosin storage, autosomal recessive (OMIM:255160, 1/3); 1 more
- ZC4H2: Wieacker-Wolff syndrome (OMIM:314580)
- ANO1: intestinal dysmotility syndrome (OMIM:620045, 1/2)
- DOT1L: Nil-Deshwar neurodevelopmental syndrome (OMIM:621265, 1/9)
- KMT2B: intellectual developmental disorder, autosomal dominant 68 (OMIM:619934, 1/1)
- RTL1: Temple syndrome due to maternal uniparental disomy of chromosome 14 (ORPHA:96184, occasional); Temple syndrome due to paternal 14q32.2 hypomethylation (ORPHA:254531, occasional)
- MN1: CEBALID syndrome (OMIM:618774, 15/21)
- CFL2: nemaline myopathy 7 (OMIM:610687, 1/2); Typical nemaline myopathy (ORPHA:171436, frequent)
- DHX30: neurodevelopmental disorder with severe motor impairment and absent language (OMIM:617804, 1/12)
- IFT74: Bardet-Biedl syndrome (ORPHA:110, frequent)
- SHOX: Langer mesomelic dysplasia (OMIM:249700, 1/1); Leri-Weill dyschondrosteosis (OMIM:127300); SHOX-related short stature (ORPHA:314795, very frequent); 1 more
- KIF7: Orofaciodigital syndrome type 6 (ORPHA:2754, frequent); acrocallosal syndrome (OMIM:200990, 18/59)
- PSMD12: Stankiewicz-Isidor syndrome (OMIM:617516, 2/2)
- PIGH: glycosylphosphatidylinositol biosynthesis defect 17 (OMIM:618010)
- NSD1: Sotos syndrome (OMIM:117550, 10/10)
- AFG2B: neurodevelopmental disorder with hearing loss and spasticity (OMIM:619616, 1/25)
- MECP2 (methyl-CpG binding protein 2): MECP2-related severe neonatal encephalopathy (ORPHA:209370, occasional); X-linked intellectual disability-psychosis-macroorchidism syndrome (OMIM:300055); intellectual developmental disorder, X-linked, syndromic, Lubs type (OMIM:300260, 1/7)
- TSR2 (TSR2 ribosome maturation factor): Diamond-Blackfan anemia (ORPHA:124, occasional)
- RRAS2 (RAS related 2): Noonan syndrome (ORPHA:648, very frequent)
- COL2A1: Spondylometaphyseal dysplasia, 'corner fracture' type (ORPHA:93315, occasional)
- TNNT3: Sheldon-Hall syndrome (ORPHA:1147, frequent)
- PUS7: intellectual developmental disorder with abnormal behavior, microcephaly, and short stature (OMIM:618342, 1/3)
- RAPSN: congenital myasthenic syndrome 11 (OMIM:616326, 2/4); fetal akinesia deformation sequence 2 (OMIM:618388, 2/2)
- ALG14: Congenital myasthenic syndrome with glycosylation defect (ORPHA:353327, frequent)
- GLI2: Midline interhemispheric variant of holoprosencephaly (ORPHA:93926, frequent); Lobar holoprosencephaly (ORPHA:93924, frequent); Alobar holoprosencephaly (ORPHA:93925, frequent); 1 more
- CA2: Osteopetrosis with renal tubular acidosis (ORPHA:2785, occasional)
- TWNK: Perrault syndrome 5 (OMIM:616138, occasional)
- SIN3A: chromosome 15q24 deletion syndrome (OMIM:613406, 2/12)
- PPP2R5C: Houge-Janssens syndrome 4 (OMIM:621185, 3/24)
- GNB2: neurodevelopmental disorder with hypotonia and dysmorphic facies (OMIM:619503, 1/1)
- COG1: COG1-congenital disorder of glycosylation (OMIM:611209, 1/2); COG1-CDG (ORPHA:263508, occasional)
- PSAT1: Neu-Laxova syndrome 2 (OMIM:616038, 3/12)
- COX14: mitochondrial complex IV deficiency, nuclear type 10 (OMIM:619053, 1/1)
- KCNK3: developmental delay with sleep apnea (OMIM:621402, 1/1)
- CAMTA1 (calmodulin binding transcription activator 1): cerebellar dysfunction with variable cognitive and behavioral abnormalities (OMIM:614756, 2/3)
- ZDHHC9: Lujan-Fryns syndrome (ORPHA:776, very frequent)
- CASK: syndromic X-linked intellectual disability Najm type (OMIM:300749)
- RAF1: Noonan syndrome (ORPHA:648, very frequent)
- L1CAM: X-linked complicated corpus callosum dysgenesis (OMIM:304100, 1/2)
- RAD51C: Fanconi anemia (ORPHA:84, occasional)
- MYCN: Feingold syndrome type 1 (OMIM:164280); Megalencephaly-Polydactyly Syndrome (OMIM:620748, 1/1)
- NRAS: Noonan syndrome (ORPHA:648, very frequent)
- BBS12: Bardet-Biedl syndrome (ORPHA:110, frequent)
- DPYSL5: Ritscher-Schinzel syndrome 4 (OMIM:619435, 2/6)
- COX6B1: mitochondrial complex IV deficiency, nuclear type 1 (OMIM:220110)
- DDX3X: Toriello-Carey syndrome (ORPHA:3338, occasional)
- XPO1: 2p15p16.1 microdeletion syndrome (ORPHA:261349, very frequent)
- SOS2: Noonan syndrome (ORPHA:648, very frequent)
- FRA10AC1: neurodevelopmental disorder with growth retardation, dysmorphic facies, and corpus callosum abnormalities (OMIM:620113, 2/5)
- TAF1: X-linked intellectual disability-global development delay-facial dysmorphism-sacral caudal remnant syndrome (ORPHA:480907, frequent)
- PIGL: Hyperphosphatasia-intellectual disability syndrome (ORPHA:247262, occasional)
- BRD4: Cornelia de Lange syndrome (ORPHA:199, very frequent)
- SPRED2: Noonan syndrome (ORPHA:648, very frequent)
- LTBP1: cutis laxa, autosomal recessive, type 2E (OMIM:619451, 5/8)
- SH3PXD2B: Frank-Ter Haar syndrome (OMIM:249420)
- ATP9A: neurodevelopmental disorder with poor growth and behavioral abnormalities (OMIM:620242, 1/3)
- EIF4A3: Richieri Costa-Pereira syndrome (OMIM:268305)
- FBXL3: intellectual disability, short stature, facial anomalies, and joint dislocations (OMIM:606220, 2/8)
- AMOTL1: craniofaciocardiohepatic syndrome (OMIM:621192, 1/1)
- SEC23A: craniolenticulosutural dysplasia (OMIM:607812, 1/4); Craniolenticulosutural dysplasia (ORPHA:50814, occasional)
- NCDN: neurodevelopmental disorder with infantile epileptic spasms (OMIM:619373, 1/2)
- MTM1: X-linked centronuclear myopathy (ORPHA:596, occasional); X-linked myotubular myopathy (OMIM:310400); X-linked myotubular myopathy-abnormal genitalia syndrome (ORPHA:456328, occasional)
- IPO8 (importin 8): VISS syndrome (OMIM:619472, 7/16)
- OBSL1: 3M syndrome 2 (OMIM:612921)
- WNT7A: phocomelia, Schinzel type (OMIM:276820)
- PTH1R: Metaphyseal chondrodysplasia, Jansen type (ORPHA:33067, frequent)
- BCL11A: 2p15p16.1 microdeletion syndrome (ORPHA:261349, very frequent)
- MARS1: spastic paraplegia 70, autosomal recessive (OMIM:620323, 2/2)
- FANCI: Fanconi anemia (ORPHA:84, occasional)
- KANSL1: Koolen-de Vries syndrome (OMIM:610443, 11/22)
- MTX2: mandibuloacral dysplasia progeroid syndrome (OMIM:619127, 1/7)
- POLRMT: combined oxidative phosphorylation deficiency 55 (OMIM:619743, 1/8)
- MED16 (mediator complex subunit 16): Guillouet-Gordon syndrome (OMIM:621220, 3/12)
- RPL35: Diamond-Blackfan anemia (ORPHA:124, occasional)
- POLR1C: Treacher-Collins syndrome (ORPHA:861, occasional)
- ALPK3: cardiomyopathy, familial hypertrophic 27 (OMIM:618052, 2/8)
- COL6A2: Ullrich congenital muscular dystrophy 1B (OMIM:620727, 3/7)
- KIF26A: cortical dysplasia, complex, with other brain malformations 11 (OMIM:620156, 1/4)
- PEX3: peroxisome biogenesis disorder 10A (Zellweger) (OMIM:614882); Zellweger syndrome (ORPHA:912, frequent)
- RYR3: congenital myopathy 20 (OMIM:620310, 2/3)
- FAT4: van Maldergem syndrome 2 (OMIM:615546)
- CFAP418: Bardet-Biedl syndrome (ORPHA:110, frequent)
- CTBP1: hypotonia, ataxia, developmental delay, and tooth enamel defect syndrome (OMIM:617915, 1/4)
- RAP1B (RAP1B, member of RAS oncogene family): thrombocytopenia 11 with multiple congenital anomalies and dysmorphic facies (OMIM:620654, 1/5)
- NALCN: Congenital limbs-face contractures-hypotonia-developmental delay syndrome (ORPHA:562528, occasional); Sheldon-Hall syndrome (ORPHA:1147, frequent)
- SPI1 (Spi-1 proto-oncogene): Autosomal non-syndromic agammaglobulinemia (ORPHA:33110, occasional)
- ZIC2: Midline interhemispheric variant of holoprosencephaly (ORPHA:93926, frequent); Lobar holoprosencephaly (ORPHA:93924, frequent); Alobar holoprosencephaly (ORPHA:93925, frequent); 2 more
- RAD51: Fanconi anemia (ORPHA:84, occasional)
- NUTM2B-AS1: Oculopharyngodistal myopathy (ORPHA:98897, frequent)
- RPL18: Diamond-Blackfan anemia (ORPHA:124, occasional)
- RFWD3: Fanconi anemia (ORPHA:84, occasional)
- EFEMP2: cutis laxa, autosomal recessive, type 1B (OMIM:614437, 11/13)
- SLC39A13: Ehlers-Danlos syndrome, spondylodysplastic type, 3 (OMIM:612350)
- WBP4: NEURODEVELOPMENTAL DISORDER WITH HYPOTONIA, FEEDING DIFFICULTIES, FACIAL DYSMORPHISM, AND BRAIN ABNORMALITIES (OMIM:620852, 3/9)
- DOCK3: neurodevelopmental disorder with impaired intellectual development, hypotonia, and ataxia (OMIM:618292, 1/2)
- PEX2: peroxisome biogenesis disorder 5A (Zellweger) (OMIM:614866, 1/4); Zellweger syndrome (ORPHA:912, frequent)
- CTU2: microcephaly, facial dysmorphism, renal agenesis, and ambiguous genitalia syndrome (OMIM:618142)
- TBX4: coxopodopatellar syndrome (OMIM:147891)
- NKX6-2: spastic ataxia 8, autosomal recessive, with hypomyelinating leukodystrophy (OMIM:617560, 2/7)
- PIGV: Hyperphosphatasia-intellectual disability syndrome (ORPHA:247262, occasional)
- SPEN: Radio-Tartaglia syndrome (OMIM:619312, 4/32)
- ANOS1 (anosmin 1): hypogonadotropic hypogonadism 1 with or without anosmia (OMIM:308700)
- SCNM1: orofaciodigital syndrome 19 (OMIM:620107, 3/4)
- REEP1: spinal muscular atrophy, distal, autosomal recessive, 6 (OMIM:620011, 1/1)
- ARX: corpus callosum agenesis-abnormal genitalia syndrome (OMIM:300004); X-linked lissencephaly with abnormal genitalia (OMIM:300215)
- MEGF10: MEGF10-related myopathy (OMIM:614399, 3/7); congenital myopathy 10B (OMIM:620249, 1/1)
- HOXB1: facial paresis, hereditary congenital, 3 (OMIM:614744, 1/1)
- TRIO: intellectual developmental disorder, autosomal dominant 44, with microcephaly (OMIM:617061, 3/17); intellectual developmental disorder, autosomal dominant 63, with macrocephaly (OMIM:618825, 1/7); Micrognathia-recurrent infections-behavioral abnormalities-mild intellectual disability syndrome (ORPHA:476126, occasional)
